Organism: Mus musculus
Source: MSigDB 2026.2.Mm, Mammalian Phenotype Ontology

Members (20):
- Akt1 (Akt serine/threonine kinase 1)
- Ctsl (cathepsin L)
- Edaradd (EDAR associated via death domain)
- Foxn1 (forkhead box N1)
- Gorab (golgin, RAB6-interacting)
- Ift27 (intraflagellar transport 27)
- Itpa (inosine triphosphatase (nucleoside triphosphate pyrophosphatase))
- Lef1 (lymphoid enhancer binding factor 1)
- Lhx2 (LIM homeobox protein 2)
- Mpzl3 (myelin protein zero-like 3)
- Nedd4 (neural precursor cell expressed, developmentally down-regulated 4)
- Pkp3 (plakophilin 3)
- Ppard (peroxisome proliferator activator receptor delta)
- Prss8 (serine protease 8 (prostasin))
- Raf1 (Raf1 proto-oncogene, serine/threonine kinase)
- Runx2 (runt related transcription factor 2)
- Ryr1 (ryanodine receptor 1, skeletal muscle)
- Sav1 (salvador family WW domain containing 1)
- St14 (suppression of tumorigenicity 14 (colon carcinoma))
- Zdhhc21 (zinc finger, DHHC domain containing 21)

Gene list: MP_UNDERDEVELOPED_HAIR_FOLLICLES
arrest of or retarded differentiation of the epidermal invaginations from which the hair shaft develops
Exact source: MP:0000382
